Gene list: positive regulation of adaptive immune response based on somatic recombination of immune receptors built from immunoglobulin superfamily domains
Species: Homo sapiens
Database: Harmonizome dataset GO Biological Process Annotations
Description: Any process that activates or increases the frequency, rate, or extent of an adaptive immune response based on somatic recombination of immune receptors built from immunoglobulin superfamily domains. An example of this process is found in the Gnathostomata. (Gene Ontology, GO_0002824)
Link: http://amigo.geneontology.org/amigo/term/GO:0002824
Set type: biological process
Association: gene-biological process associations from curated gene annotations
Measurement: association by literature curation

Genes (67):
FZD5, TNF, HFE, IL23R, CD40, ADA, CCR2, HLA-G, IL12RB1, FCER2, CD80, NLRP10, CD28, PVR, TNFRSF13C, MALT1, FOXP3, TNFSF13, NOD2, NECTIN2, RSAD2, RIPK2, FCER1G, AZGP1, LTA,
CLCF1, P2RX7, TBX21, TRAF6, SLC11A1, PRKCZ, FADD, IL12B, FCER1A, IL2, XCL1, IL4, HLX, TNFSF4, IFNG, HPX, B2M, SASH3, HSPD1, MAP3K7, ZBTB1, EXOSC3, IL1B, CCL19, C3,
IL23A, ZP3, HLA-E, STX7, IL27RA, STAT6, PAXIP1, TGFB1, IL12A, HLA-F, SOCS5, NSD2, CD226, TRAF2, TNFSF13B, PRKCQ, MR1
